Phenotype: abnormal protein localization
Species: Schizosaccharomyces pombe
Database: PomBase single-locus phenotype annotations
Description: A cell phenotype in which the localization of a protein in a cell is abnormal. A protein may be observed in a place where it is not normally found, absent from a place where it is normally found, or both.
Identifier: FYPO:0001370
Synonyms: abnormal cellular protein localisation; abnormal cellular protein localization; abnormal protein localisation
Parent terms: is a abnormal cellular process; is a protein localization phenotype
Child terms with annotated genes: abnormal protein localization during vegetative growth (719); abnormal protein localization to prospore membrane (8); abnormal protein localization to medial cortex (41); abolished protein localization (168); abnormal protein complex localization (5); abnormal protein localization to chromatin (211); abnormal protein localization to spindle pole body (44); abnormal protein localization to nucleus (174); abnormal protein localization to microtubule cytoskeleton (18); abnormal protein localization during meiotic cell cycle (67); abnormal protein localization to cortical microtubule cytoskeleton (5); abnormal protein localization to heterochromatin (75); abnormal protein localization to shmoo tip (15); abnormal protein localization to plasma membrane (62); abnormal protein localization to telomere (27); abnormal protein localization to chromosome (48); abnormal protein localization to kinetochore (59); abnormal protein localization to centromere (97); abnormal protein transport (70); decreased protein localization to subtelomeric heterochromatin (22); abnormal protein localization to cell tip (95); abnormal protein localization during mating (14); abnormal protein localization to endoplasmic reticulum (14); abnormal cohesin loading (5); abnormal protein localization to cell periphery (7); abnormal dynamic protein localization pattern (23); abnormal protein localization to cell cortex (48); abnormal protein localization to actin cytoskeleton (1); abnormal protein localization to spindle (35); abnormal protein localization to lateral cell cortex (5)
Further genes annotated only to more specific terms: 794

Genes whose perturbation gives this phenotype (7):
- ned1 (lipin, phosphatidate phosphatase Ned1): ned1+ (wild_type, Overexpression, microscopy) PMID:12376568
- myo52 (myosin type V): myo52+ (wild_type, Overexpression, microscopy) PMID:11112691
- sec3 (exocyst complex subunit Sec3): sec3-913 (amino_acid_mutation, Not assayed or wild type, microscopy) PMID:41171630
- rng10 (protein Rng10): rng10(951-1038) (partial_amino_acid_deletion, Not assayed or wild type, microscopy) PMID:30840879
- sec8 (exocyst complex subunit Exo4): sec8-1 (partial_amino_acid_deletion, Not assayed or wild type, microscopy) PMID:41171630
- scd1 (RhoGEF Scd1): scd1delta (deletion, microscopy) PMID:21849474
- mid1 (anillin-related medial ring protein Mid1): mid1delta (deletion, microscopy) PMID:22918943
